# infective endocarditis

Organism: Rattus norvegicus
Source: Rat Genome Database disease ontology annotations
Evidence codes: ISO sequence orthology

An endocarditis that is characterized by inflammation of the endocardium caused by infectious agents.

Genes annotated directly (1):
- Tlr6 (toll-like receptor 6): susceptibility, ISO PMID:25213166

Identifier: DOID:0060000
Synonyms: infective endocarditides
Parent terms: is a endocarditis; is a bacterial infectious disease; is a fungal infectious disease
